Disease: papillary renal cell carcinoma
Species: Homo sapiens
Database: Alliance of Genome Resources disease annotations
Description: A renal cell carcinoma that is characterized by the development of multiple, bilateral papillary renal tumors.
Identifier: DOID:4465
Synonyms: chromophil carcinoma of kidney; papillary kidney carcinoma; papillary renal cell carcinoma 1; PAPILLARY RENAL CELL CARCINOMA TYPE 1; RCCP1; sporadic papillary renal cell carcinoma
Parent terms: is a papillary carcinoma; is a renal cell carcinoma
Evidence codes: IAGP association of genotype and phenotype; IEP expression pattern

Associated genes (4):
- PRCC (proline rich mitotic checkpoint control factor): implicated, IAGP
- MIR210 (microRNA 210): marker, IEP PMID:23449350
- MET (MET proto-oncogene, receptor tyrosine kinase): implicated, IAGP
- MYC (MYC proto-oncogene, bHLH transcription factor): marker, IEP PMID:17409424; IEP PMID:19384955
